granulosa cell layer
Danio rerio, Alliance of Genome Resources curated wild-type expression

Portion of tissue part of the ovarian follicle containing a single layer of granulosa cells that surround the developing oocyte.

Identifier: ZFA:0001112
Synonyms: granulosa cell layers
Parent terms: is a anatomical entity; is a portion of tissue; part of ovarian follicle
Aspect: zebrafish anatomy

Genes expressed here (6):
- amh (anti-Mullerian hormone): (Adult, RNA in situ) PMID:15939378
- bmp15 (bone morphogenetic protein 15): (Adult, RNA in situ) PMID:16210364
- inha (inhibin subunit alpha): (Adult, RT-PCR) PMID:19602521
- lhcgr (luteinizing hormone/choriogonadotropin receptor): (Adult, RT-PCR) PMID:19602521; (Adult, RT-PCR) PMID:30242697
- pgr (progesterone receptor): (Adult, immunohistochemistry) PMID:19741205
- tp73 (tumor protein p73): (Adult, RNA in situ) PMID:12859970
